Set: Urokinase
Species: Homo sapiens
Database: Harmonizome dataset DrugBank Drug Targets
Link: http://www.drugbank.ca/drugs/DB00013
Set type: drug
Association: protein-drug associations by manual literature curation
Measurement: association by literature curation

Genes (10):
SERPINB2 PLAT SERPINE1 PLG PLAUR SERPINA5 PLAU LRP2 NID1 ST14
